# Orbital area, ventrolateral part, layer 6a

Organism: Mus musculus
Source: Enrichr library Allen Brain Atlas
Set type: genes expressed above or below the brain average in a brain structure
Resource: http://www.brain-map.org/

Up-regulated or higher (301):
4833439L19Rik, Abcc12, Abcd1, Actbl2, Adrb1, ADSS, Afap1l1, Afg1l, Aimp1, Akap6, Alg10, Alox15, Alx4, Ankrd11, Arfgef1, Arhgap21, Arhgap25, Arpc4, Asap1, Asap2, Atp1a1, Atp6v1h, Bmp3, Bsn, C11ORF52,
C15ORF39, C15ORF57, C17ORF70, C19ORF68, C1ORF234, Camk1, Cask, Ccdc124, CCL21, Ccl5, Cd2bp2, Cdca2, Cdh10, Cdh12, Cdipt, Cdk12, Cdk13, Cdk18, Cdk4, Cdkn1a, Cenpb, Cep192, Chrna2, Chsy3, Clcf1,
Clspn, Clvs1, Cnga1, Cnrip1, Col12a1, Coq10b, Cpa4, Cpped1, Cpsf4, Creg2, Crnkl1, Ctbs, Cwh43, Cyfip2, Dennd5b, Dip2b, Dkk3, Dmrta1, Dnase1l3, Dnmbp, Dnttip1, Dusp14, Dusp3, Dusp7, Dyrk1a,
Ecd, Eid2b, Ephb6, Epn2, Ezh1, Fastk, Fastkd2, Fbln2, Fbxw2, Fcho2, Fhip1b, Fhod3, Fis1, FLJ22184, Flrt1, Fndc7, Foxred2, Fxyd5, Galnt14, Galr2, Gata2, Gdf5, Gfra2, Gmpr, Gngt1,
Gngt2, Golm2, Gp1bb, Gpc2, Gpr19, Gpr65, Gpr82, Grm3, Gstm3, Gtf3c1, Hdhd5, Hgs, Hip1r, Hivep1, Hnmt, Hs3st2, Hspa4, Htr2a, Igsf21, Imp4, Inppl1, Itgav, Itpk1, Kcnh7, Kcnip3,
Kcnq5, Kctd2, KIAA1244, KIAA1462, KIAA1549L, Krt80, Loxl4, Ltbr, Ly6e, Mapkbp1, Mars1, Mbd4, Mbd5, Mbip, Mcoln1, Med11, Mefv, Mettl9, Mfsd1, Mmp17, Mob1a, Mov10l1, Mphosph9, Mrpl51, Msl3,
Msx2, Myl4, Naa25, Nasp, Ndst1, Ndufc2, Neu1, Neurog3, Nfatc2, Ngrn, Nherf1, Nhp2, Nphp1, Nsd2, Ntpcr, Or10v1, Pak5, Pamr1, Pcdha4, Pcnp, Pde7b, Pdlim1, Pdlim7, Pdzd7, Per1,
Pfkm, Phrf1, Pik3r1, Pip4k2c, Pkn1, Plekha3, Plpp7, Plxna2, Pold3, Polr3h, Ppfia3, Ppid, Ppme1, Ppp2r2c, Prickle1, Prmt1, Prss27, Psmd1, Ptgs1, Ptp4a1, Ptp4a3, Ptpn23, Pum1, Pxk, Rab11fip4,
Rab33a, Rala, Ralbp1, Rarb, Rbbp9, Rbm17, Rbm18, Reg4, Rell1, Rer1, Rexo1, Rfc2, Rgs20, Rint1, Rnf24, Sag, Rnf8, Ro60, Rock2, Rpl7l1, Rspo1, S100a6, S1pr3, Sap18, Sart1,
Satb2, Sdhaf2, Sdk2, Sec61a2, Sel1l, Sema4b, Sephs1, Sla, Septin7, Serinc2, Sft2d1, Sgcz, Sgtb, Sirt4, Slc17a4, Slc1a2, Slc22a1, Slc2a6, Slc30a5, Slfn5, Slpi, Snrpb2, Snupn, Snw1, Sox8,
Spata16, Spire1, Srebf2, Srek1, Srr, St6gal2, Stub1, Synj2, Sytl2, Tada3, Taf15, TAS2R10, Tbc1d24, Tbpl1, Tbrg1, Tbx19, Tcerg1l, Tll2, Tlr2, Tmem14a, Tmem63c, Tmem64, Tnpo2, Tnr, Top2a,
TP63, Trak2, Trim39, Tsc2, Tspan14, Tyrobp, Uap1, Unc13a, Usp12, Usp14, Vamp2, Vipr2, VN1R4, Vps8, Wdr4, Wnt10a, Wwox, Xirp2, Yipf1, Zbtb1, Zfp287, Zfp661, Zfyve1, Zfyve21, ZNF773,
ZNF839

Down-regulated or lower (300):
Fam163a, Pnpla2, Pdik1l, Cdhr2, Vash2, Clic6, Or52j3, Arhgap30, Taf4b, Aadac, Taar2, Efcab9, Zfp846, ACSM2A, Mepe, Bmp15, Thada, Kcnj16, Izumo3, Slc6a9, Agmat, Or1n2, Ly75, Abat, Nek2,
Rec8, Cryba1, Trpm3, Smo, Csnk1g3, Fmo4, Phf20, Nat2, Kcne2, Prelp, Adam28, Fshb, Ucp3, C4ORF50, Spata21, Or51a7, Rcl1, Peli2, Zfp608, C6ORF211, Rhod, Slc43a1, Rhbg, Gnpnat1, Mfng,
F10, Tns2, Tas2r142-ps5, Dgkq, Paqr6, Gcat, Olfml1, Nop53, Slc35e3, Or9q1, Aktip, Irag1, Stx18, Zfp423, Efemp2, Lrig1, Or13d1, Crybb2, Gck, Gabrq, Wwp2, Znrf4, Ptcra, Commd5, Dao,
Rpusd4, Ppox, Katna1, Zfp263, Ucp2, Lyrm1, Fbn2, Lpar5, Blm, Or4m1, Cbr1, Btd, Prlr, Hoxd8, Sntb1, Tmem45b, Rd3, C15ORF26, C2ORF61, Ccs, Prkab1, Mrpl35, Rtl3, Adamtsl4, Xdh,
Spag6, Ccdc54, Megf11, Alx1, Commd8, Manba, Srpra, Casq1, LOC100130301, Riok1, Qprt, Prr5, CYP2C8, Tmprss11d, Mlxipl, Ttc21a, S100a3, Efemp1, Gabra2, Ino80c, Fbln7, Tbrg4, Pigp, Atp4a, C12ORF66,
Tnfrsf13c, Isoc1, Slc41a3, Catsperg2, AIM1, LOC102723899, Zfhx3, Yif1a, Ptprcap, Pcdha2, Icam4, Gpr108, Abhd15, Cd86, Stap2, Mpo, Sdr9c7, Pou2f1, Cep72, Ube2f, Sft2d2, Hpn, C17ORF53, Zbbx, Ebf3,
Znhit6, Yars1, L2hgdh, Cd83, Sdc4, Tes, Galnt1, Nxn, Chlsn, Tmem190, Mapk1ip1l, Nell1, Mavs, Itih2, Fanci, Vwa1, Il2ra, Uap1l1, Lax1, Mgp, Rab27a, Slc13a3, Pdc, Mitd1, Ears2,
Zfp521, Nkain2, Trim28, Zfp512, Shh, Tex22, Foxb1, Itih5, Myadml2, Ghsr, Parp16, Gfi1b, Sdsl, Cyp24a1, Lamtor2, Rcan3, Ccno, Rnf213, Fbrsl1, Rpp40, Cav1, Cysltr1, Smtnl2, Tnfsf13b, Marchf3,
Sypl2, Exosc4, Limk1, Cltrn, Fign, Ncr1, Sncg, Hes7, Pou2af1, Cnga2, Prr23a1, REG1A, Plcb3, Vat1l, Hemk1, C1QTNF9B, Magee2, Serping1, Ak8, Nutf2, UGT2B28, Slc67a1, Castor1, Il1r1, Pou2af3,
Ciao1, Tlr3, Pars2, Galm, Plaat3, Rhbdf2, Apcs, Lox, Tram1l1, Lim2, Cep350, Slc7a13, Mettl15, Tie1, Spint2, Nat1, Creb3l1, Atp13a4, Slc29a1, Pkd2l1, Grb10, Gnrh1, Aebp1, Ndst2, Ikzf2,
As3mt, Tmco4, Nuak2, Ercc6l, Carmil3, Ctxn2, Impg1, C9ORF117, C1ORF35, Hlcs, Armc9, Taf9b, Usp51, Irx4, ZNF175, Slamf6, C1ql2, Aldh1l2, P2ry10, Snx22, Yipf2, Ptgis, Orc3, Ldlr, Gtf2h4,
Rassf6, Pgm3, Krt27, Nup43, Zfp667, Slc11a2, Ubxn2a, Anapc4, Tekt4, Pla2g7, Or2c1, KIAA2022, Ripply2, Fbln1, Vpreb3, Dennd2c, Gldn, Mphosph6, Fam3b, Gprin2, Birc7, Avpr2, Nop16, Top1mt, Zfp69
